Phenotype: Increased micromegakaryocyte count
Species: Homo sapiens
Database: Human Phenotype Ontology gene annotations
Description: The presence of abnormally high numbers of micromegakaryocytes in the bone marrow. Micromegakaryocytes are mononuclear diploid cells, with a nucleus similar in size to that of a myeloblast or promyelocyte with the cell being less than 30 micrometers in diameter.
Identifier: HP:0031386
Parent terms: is a Abnormal megakaryocyte morphology

Genes with this phenotype in their diseases (1):
- JAK2 (Janus kinase 2): thrombocythemia 3 (OMIM:614521)
